Organism: Homo sapiens
Source: Enrichr library GO Cellular Component 2026
Set type: genes annotated to a Gene Ontology cellular component
Resource: http://www.geneontology.org/

Genes (29):
- ITGA3 (integrin subunit alpha 3)
- FGFR2 (fibroblast growth factor receptor 2)
- NLGN4Y (neuroligin 4 Y-linked)
- AKAP5 (A-kinase anchoring protein 5)
- SHANK1 (SH3 and multiple ankyrin repeat domains 1)
- ELFN1 (extracellular leucine rich repeat and fibronectin type III domain containing 1)
- SRPX2 (sushi repeat containing protein X-linked 2)
- SHISA7 (shisa family member 7)
- SLC17A7 (solute carrier family 17 member 7)
- DLG4 (discs large MAGUK scaffold protein 4)
- GRIN1 (glutamate ionotropic receptor NMDA type subunit 1)
- GRIA2 (glutamate ionotropic receptor AMPA type subunit 2)
- NETO1 (neuropilin and tolloid like 1)
- SLC17A8 (solute carrier family 17 member 8)
- NLGN4X (neuroligin 4 X-linked)
- SYNDIG1 (synapse differentiation inducing 1)
- CALB2 (calbindin 2)
- EIF4E (eukaryotic translation initiation factor 4E)
- ATP2B3 (ATPase plasma membrane Ca2+ transporting 3)
- BSN (bassoon presynaptic cytomatrix protein)
- NLGN1 (neuroligin 1)
- ADCY8 (adenylate cyclase 8)
- CYFIP1 (cytoplasmic FMR1 interacting protein 1)
- SLC17A6 (solute carrier family 17 member 6)
- SYT11 (synaptotagmin 11)
- NLGN3 (neuroligin 3)
- PALLD (palladin, cytoskeletal associated protein)
- SHISA6 (shisa family member 6)
- FMR1 (fragile X messenger ribonucleoprotein 1)

Set: Excitatory Synapse (GO:0060076)
